Organism: Danio rerio
Source: FishEnrichr library KEGG 2019
Set type: genes taking part in a curated pathway

Genes (38):
dna2, fen1, lig1, mcm2, mcm3, mcm3l, mcm4, mcm5, mcm6, mcm6l, mcm7, pcna, pola1, pola2, pold1, pold2, pold3, pold4, pole, pole2, pole3, pole4, prim1, prim2, rfc1,
rfc2, rfc3, rfc4, rfc5, rnaseh1, rnaseh2a, rnaseh2b, rnaseh2c, rpa1, rpa2, rpa3, ssbp1, zgc:110269

Gene set: DNA replication
